Organism: Homo sapiens
Source: ChEA3 tissue library, adipose
Content: genes co-expressed with the factor in samples of this tissue

Co-expressed genes (300):
LYSMD3, RCHY1, SRBD1, PIGM, DUSP11, B3GNT2, GDPD1, TUBD1, UBQLNL, FSD1, RP11-325P15.1, MRPS21P1, RP11-424C20.2, PPP1R26P4, AC004158.1, AC006116.27, XK, THAP12P2, RP11-315D16.2, XKR8, DCDC2, LNX2, SLC67A1-AS, FAM86C2P, UBIAD1,
MTATP6P2, ARFIP1, CABP4, TIGD2, HPSE, VSIG2, RP5-877J2.1, PARD6G, FOXF2, PDGFC, DNAL4, PCDHGB2, FBXW11, NRF1, CSTF1, ZNF510, WDR76, CH17-64J14.4, CMTM6, POGLUT1, TMEM213, STUM, ZSCAN29, ZNF641, DOK5,
OAZ3, NAA80, SNAI3, NOM1, METTL6, SLC38A6, RAB11A, PLPPR2, AKAP19, EXOC1, PIGA, LA16C-431H6.6, TSTD2, PEX13, ZSCAN2, RP11-488C13.1, CRPPA, RNF6, CTD-2265D6.2, SLC24A1, CEP85L, COG2, WDR48, HRK, SCYL2,
PATZ1, STMP1, DELEC1, MRPL48, GGH, RB1, FAUP1, FGFR1OP2, KDM4A, FAM177A1, C2CD5, CTC-281F24.3, IPO8, DHX33, LAGE3, MCMBP, TNNT1, NXPE3, SIRT1, ABCA13, ZNF43, STAG3L2, ERBIN, RP11-705C15.2, NCF1,
NFE2L3, MTERF4, CARD19, CTD-3088G3.8, INAFM1, HEXIM1, UBE2K, NSMAF, WASHC5, MXI1, PJA2, ARHGAP10, PLEKHG1, KIF2A, NOP10, BACH2, H2BC26, CCDC127, PXK, ZNF528, DYNC1I2, MRE11, MFN1, ATP6V1B2, SETP5,
SNX2, REC8, GPBAR1, ZFP91-CNTF, TSHZ1, NECAB1, LTA4H, ABHD5, NPTXR, DNAJC15, TMEM154, DHODH, GPD2, ZFYVE16, BIN2, GOLGA2P5, CD302, RCCD1, STRN, HEBP1, XPO6, RNF149, GALNS, ITGA8, COQ10B,
RP11-449H3.3, DOP1A, ZKSCAN1, CH17-385C13.2, PARP12, SLC25A36, CDC42, STOX2, KDSR, ZNF428, MARCHF7, CASK, MMRN1, NPHP3, EID1, NCBP1, PAPSS1, RHOG, ZNF322, TMED7, ACADL, H3C15, H3C14, DENND10, WDR82,
VENTX, SWAP70, TMEM123, H2BC6, CORO1C, ZCCHC2, HNRNPC, SLC35E1, Z97634.3, WDR18, METTL8, GTF3C2, TM9SF3, FCGR3B, GTF2IP1, THAP3, GTF2IRD2, C5orf24, GDF7, TCEAL9, TBC1D22A, TRAPPC1, ZNF277, TMED2, RBM33,
MARK3, SNCA, MKRN1, PCNP, XPO1, MORF4L1, RAB29, TIMMDC1, C1QTNF7, ACHE, HIPK1, BMI1, MAF, CTNNAL1, MZT1, ADHFE1, DYNLT3, ZNF778, IQGAP2, COMMD8, UPF2, RSL24D1, LRRC40, AIG1, HDAC4,
SLC35B3, AMFR, ZCCHC10, ZBTB6, TMX3, ALDH7A1, AP1AR, CEP104, ATG4C, SELENOF, METTL18, ARL13B, RLIG1, ASAP2, SLC12A6, ETAA1, GSKIP, PPIP5K1, LARP4, TJAP1, TTC33, CAPRIN2, TWF1, TCEA1, C1D,
ETV6, GDI2, CUL3, NKAP, POLR2M, TRAM1, CALM2, DEK, UBXN7, GHITM, MAP3K7, NUDT21, ANKRD49, CNN3, NRDC, RECQL, UBE2D1, SEPTIN2, ARL6IP6, NXT2, GORAB, OTUD6B, XRCC4, THAP1, TMEM267,
ACTR2, ELMOD2, TMA16, RRM2, SCAF8, CAPZA2, IER3IP1, TRIM13, FAR1, NOL9, SNX6, TDP2, ZC3HAV1, CBX3, CGRRF1, UBL3, NUDT12, ZC3H12A, UFL1, NUP54, LAMTOR3, RPAP3, USP1, FCGR2B, UBE2J1

Transcription factor: ATF1 (activating transcription factor 1)
